Organism: Homo sapiens
Source: Enrichr library GO Biological Process 2026
Set type: genes annotated to a Gene Ontology biological process
Resource: http://www.geneontology.org/

Genes (143):
MAPKAPK3, SPHK1, GCH1, BCL2, PSMB2, PSMA6, SELP, IL6ST, RHOA, IRAK1, IL23R, FOXA2, PSMB4, PSMA1, PML, CITED1, CSF3, ADAR, HDAC4, IL1B, ITIH4, KLHL20, SNCA, ADIPOQ, IFNLR1,
JAK2, HCLS1, SLC11A1, CALCOCO2, IKBKE, IFIT1, MAPKAPK2, FOXH1, FLT3, RIPK1, BCL2L1, PSMB8, UBD, TRAF6, IFIT2, IFITM1, MEFV, PSMA3, CASP3, ASAH2, IFNAR2, CD74, RELB, ISG15, PLSCR1,
COL3A1, SP100, DNAJA3, HAX1, MME, STAT4, BST2, SHFL, REL, IFITM2, PSMA4, KYNU, CIITA, IRAK3, LIFR, TIMP3, POU4F1, POU4F2, ALDH1A2, APP, JAK3, IFITM3, CD274, ADAM10, TRIM32,
IL6R, KHSRP, IGBP1, PSMA7, OSMR, PSMB10, EIF2AK2, CDK9, ADAM9, TAF9, PID1, NFAT5, LGALS9, YTHDC2, RELA, PRKCA, SLC22A5, ZNF697, CSF1R, SELL, TMEM102, SHMT2, TIMP4, IL1R1, DDOST,
CH25H, TNFRSF11A, LEF1, SERPINA3, CXCR4, CASP8, CYP27B1, PSMB1, LDLRAP1, MX1, PSMB9, PSMB3, PSMA5, TIMP2, MX2, SELE, IFIT3, TRIM56, CXCL16, MCL1, STAT1, LAMP3, TLE5, XAF1, TIMP1,
DPYSL3, TRIM21, MAP4K3, IFIT5, SRF, SETD2, SMPD1, CHI3L1, AKAP6, MAP2K7, MYD88, IFIT1B, SRC, CCR7, PSMA2, IRAK2, NUB1, AFF3

Gene set: Response to Cytokine (GO:0034097)
